Organism: Homo sapiens
Source: Enrichr library PhenGenI Association 2021
Set type: genes mapped to variants associated with a trait
Resource: https://www.ncbi.nlm.nih.gov/gap/phegeni

Genes (24):
CCDC174, DNAJC19P9, FAM194C, GNG5P5, GTF2I, HIGD1AP2, HLA-DPB1, HLA-DQA1, HLA-DRB1, IRF5, KLRG1, LINC00871, LOC101926943, NACC2, NAP1L4P3, NFAT5, PDE8B, PRCC, PTMAP5, RELN, SH2D2A, SHISA9, STAT4, TNFAIP3

Set: Sjogren's Syndrome
